Organism: Homo sapiens
Source: Probes & Drugs

Targets (10):
- NNT (nicotinamide nucleotide transhydrogenase): inhibitor; biochemical pActivity 5.8
- MAP2K1 (mitogen-activated protein kinase kinase 1): inhibitor; biochemical pActivity 5.74
- MAP2K2 (mitogen-activated protein kinase kinase 2): inhibitor; biochemical pActivity 5.67
- AKT1 (AKT serine/threonine kinase 1): inhibitor; biochemical pActivity 5.69
- AKT2 (AKT serine/threonine kinase 2): inhibitor; biochemical pActivity 5.67
- CDK6 (cyclin dependent kinase 6): inhibitor; biochemical pActivity 5.67
- PRKCB (protein kinase C beta): biochemical pActivity 5.55
- NQO1 (NAD(P)H quinone dehydrogenase 1): inhibitor; biochemical pActivity 5.71
- PRKCG (protein kinase C gamma): biochemical pActivity 5.55
- GRK2 (G protein-coupled receptor kinase 2): inhibitor; biochemical pActivity 5.63

Compound: RO0317254-000
